GO term: L-glutamate uniporter activity
Species: Mus musculus
Database: Gene Ontology annotations
Description: Catalysis of the active transport of a L-glutamate across a membrane by a mechanism involving conformational change, where energy for active transport is derived from membrane potential if the solute is charged.
Identifier: GO:0140788
Parent terms: is a L-glutamate transmembrane transporter activity; is a membrane potential driven uniporter activity
Aspect: molecular function
Evidence codes: IDA direct assay; IEA electronic annotation; ISO sequence orthology; ISS sequence or structural similarity

Genes annotated directly (3):
- Slc17a6 (solute carrier family 17 (sodium-dependent inorganic phosphate cotransporter), member 6): enables, IDA PMID:11432869; ISS; ISO; IEA
- Slc17a7 (solute carrier family 17 (sodium-dependent inorganic phosphate cotransporter), member 7): enables, IDA PMID:25433636; IDA PMID:29642010; ISO; IEA
- Slc17a8 (solute carrier family 17 (sodium-dependent inorganic phosphate cotransporter), member 8): enables, IDA PMID:12384506; IDA PMID:18080752; ISS; ISO; 1 more
